Disease: congenital structural myopathy
Species: Mus musculus
Database: Alliance of Genome Resources disease annotations
Description: A myopathy that is characterized by hypotonia, muscle weakness, and delayed development of motor skills.
Identifier: DOID:422
Synonyms: congenital fiber type disproportion myopathy; congenital non progressive myopathies; congenital non-progressive myopathy; congenital structural myopathies
Parent terms: is a physical disorder; is a congenital myopathy; is a Developmental Disease
Child terms with annotated genes: myofibrillar myopathy (20); congenital myopathy 1B (1); distal myopathy Tateyama type (1); autosomal recessive centronuclear myopathy (6); centronuclear myopathy 2 (3); centronuclear myopathy 1 (3); centronuclear myopathy 4 (1); centronuclear myopathy X-linked (8); centronuclear myopathy (20)
Evidence codes: IEA electronic annotation

Associated genes (12):
- Acta1 (actin alpha 1, skeletal muscle): implicated via orthology, IEA based on Act88F (Dme)
- Acte1 (actin, epsilon 1): implicated via orthology, IEA based on Act88F (Dme)
- Actl7a (actin-like 7a): implicated via orthology, IEA based on Act88F (Dme)
- Actl7b (actin-like 7b): implicated via orthology, IEA based on Act88F (Dme)
- Actl9 (actin-like 9): implicated via orthology, IEA based on Act88F (Dme)
- Actrt1 (actin-related protein T1): implicated via orthology, IEA based on Act88F (Dme)
- Actrt2 (actin-related protein T2): implicated via orthology, IEA based on Act88F (Dme)
- Actrt3 (actin related protein T3): implicated via orthology, IEA based on Act88F (Dme)
- Ankrd1 (ankyrin repeat domain 1): implicated via orthology, IEA based on ANKRD1 (Hsa)
- Col6a2 (collagen, type VI, alpha 2): implicated via orthology, IEA based on COL6A2 (Hsa)
- Mtm1 (X-linked myotubular myopathy gene 1): implicated via orthology, IEA based on MTM1 (Hsa)
- Myf6 (myogenic factor 6): implicated via orthology, IEA based on MYF6 (Hsa)

Further genes annotated to more specific terms (41):
Amph, Bag3, Bin1, Bin2, Cav3, Ccdc78, Cryaa, Cryab, Des, Dnm2, Flna, Flnb, Flnc, Gfer, Hspb2, Hspb6, Hspb8, Klhl31, Ky, Ldb3, Map3k20, Mtmr1, Mtmr14, Mtmr2, Mtmr3,
Mtmr4, Mtmr6, Mtmr7, Mtmr9, Mx2, Myl2, Myot, Pdlim5, Pdlim7, Pln, Pyroxd1, Ryr1, Speg, Svil, Ttn, Unc45b
